Organism: Methylotuvimicrobium buryatense 5GB1
Source: iModulonDB, dataset modulome
Method: independent component analysis of an RNA expression compendium
Expression variance explained: 3.66%

Member genes:
- EQU24_RS17060: hypothetical protein [Function unknown]
- nifH (EQU24_RS17065): nitrogenase iron protein [Inorganic ion transport and metabolism]
- nifD (EQU24_RS17070): nitrogenase molybdenum-iron protein alpha chain [Energy production and conversion]
- nifK (EQU24_RS17075): nitrogenase molybdenum-iron protein subunit beta [Nucleotide transport and metabolism]
- nifT (EQU24_RS17080): putative nitrogen fixation protein NifT [Secondary metabolites biosynthesis, transport, and catabolism]
- EQU24_RS17085: 4Fe-4S dicluster domain-containing protein [Energy production and conversion]
- EQU24_RS17090: hypothetical protein
- EQU24_RS17095: hypothetical protein [Energy production and conversion]
- EQU24_RS17100: hypothetical protein
- EQU24_RS17115: flavodoxin [Energy production and conversion]
- grxD (EQU24_RS17120): Grx4 family monothiol glutaredoxin [Energy production and conversion]
- clpX (EQU24_RS17125): ATP-dependent Clp protease ATP-binding subunit ClpX [Post-translational modification, protein turnover, and chaperones]
- nifM (EQU24_RS17130): nitrogen fixation protein NifM [Post-translational modification, protein turnover, and chaperones]
- EQU24_RS17135: nitrogen fixation protein NifZ [Post-translational modification, protein turnover, and chaperones]
- EQU24_RS17140: hypothetical protein [Function unknown]
- fdxB (EQU24_RS17145): ferredoxin III, nif-specific [Energy production and conversion]
- EQU24_RS17150: hypothetical protein [Function unknown]
- EQU24_RS17155: NifX-associated nitrogen fixation protein [Function unknown]
- EQU24_RS17160: nitrogen fixation protein NifX [Function unknown]
- nifN (EQU24_RS17165): nitrogenase iron-molybdenum cofactor biosynthesis protein NifN [Energy production and conversion]
- nifE (EQU24_RS17170): nitrogenase iron-molybdenum cofactor biosynthesis protein NifE [Energy production and conversion]
- EQU24_RS17200: nitrogen fixation protein NifQ [Function unknown]
- EQU24_RS17205: 2Fe-2S iron-sulfur cluster binding domain-containing protein [Energy production and conversion]
- EQU24_RS17210: 2Fe-2S iron-sulfur cluster binding domain-containing protein [Energy production and conversion]
- EQU24_RS17215: FprA family A-type flavoprotein [Energy production and conversion]
- EQU24_RS17220: nitrogenase-associated protein [Inorganic ion transport and metabolism]
- EQU24_RS17225: ferredoxin [Energy production and conversion]
- nifB (EQU24_RS17230): nitrogenase cofactor biosynthesis protein NifB [Energy production and conversion]
- EQU24_RS17235: RnfH family protein [Function unknown]
- EQU24_RS17240: electron transport complex subunit E [Energy production and conversion]
- rsxG (EQU24_RS17245): electron transport complex subunit RsxG [Energy production and conversion]
- EQU24_RS17250: RnfABCDGE type electron transport complex subunit D [Energy production and conversion]
- rsxC (EQU24_RS17255): electron transport complex subunit RsxC [Energy production and conversion]
- EQU24_RS17260: RnfABCDGE type electron transport complex subunit B [Energy production and conversion]
- rsxA (EQU24_RS17265): electron transport complex subunit RsxA [Energy production and conversion]
- nifL (EQU24_RS17270): nitrogen fixation negative regulator NifL [Transcription]
- nifA (EQU24_RS17275): nif-specific transcriptional activator NifA [Transcription]
- draG (EQU24_RS17285): ADP-ribosyl-[dinitrogen reductase] hydrolase [Post-translational modification, protein turnover, and chaperones]
- EQU24_RS17290: dinitrogenase iron-molybdenum cofactor biosynthesis protein [Function unknown]
- EQU24_RS17295: thiosulfate sulfurtransferase GlpE [Inorganic ion transport and metabolism]
- EQU24_RS17300: hypothetical protein
- EQU24_RS17315: hypothetical protein [Function unknown]
- EQU24_RS17325: hypothetical protein [Function unknown]
- EQU24_RS17335: hypothetical protein [Function unknown]
- cysE (EQU24_RS17340): serine O-acetyltransferase [Amino acid transport and metabolism]
- nifV (EQU24_RS17345): homocitrate synthase [Coenzyme transport and metabolism]
- nifS (EQU24_RS17405): cysteine desulfurase NifS [Coenzyme transport and metabolism]
- nifU (EQU24_RS17410): Fe-S cluster assembly protein NifU [Energy production and conversion]
- EQU24_RS17415: iron-sulfur cluster assembly accessory protein [Function unknown]
- EQU24_RS17420: hypothetical protein [Function unknown]

iModulon: 32 iModulon
Category: Uncharacterized
